Organism: Homo sapiens
Source: Enrichr library Human Gene Atlas
Set type: genes expressed above or below average in a tissue or tissue sample
Resource: http://biogps.org/downloads/

Genes (19):
- CLCN4 (Cl-/H+ antiporter 4)
- BCAN (brevican)
- EIF4E3 (eukaryotic translation initiation factor 4E family member 3)
- MAGI1 (membrane associated guanylate kinase, WW and PDZ domain containing 1)
- YAE1 (YAE1 maturation factor of ABCE1)
- LGALS13 (galectin 13)
- UNC79 (unc-79 subunit of NALCN channel complex)
- GPR22 (G protein-coupled receptor 22)
- DKFZP434G179
- DGKI (diacylglycerol kinase iota)
- MYO7B (myosin VIIB)
- OPA1 (OPA1 mitochondrial dynamin like GTPase)
- LOC92345
- ZNF440 (zinc finger protein 440)
- DKFZP434D1428
- SV2C (synaptic vesicle glycoprotein 2C)
- CTCFL (CCCTC-binding factor like)
- NANP (N-acetylneuraminic acid phosphatase)
- ALK (ALK receptor tyrosine kinase)

Set: MedullaOblongata
